Organism: Homo sapiens
Source: Rat Genome Database disease ontology annotations
Evidence codes: IAGP association of genotype and phenotype

Genes annotated directly (1):
- GABBR2 (gamma-aminobutyric acid type B receptor subunit 2): IAGP from ClinVar; IAGP from OMIM; IAGP from ClinVar PMID:25741868

Disease: developmental and epileptic encephalopathy 59
A developmental and epileptic encephalopathy characterized by severe global developmental delay and onset of seizures in the first months of life that has material basis in heterozygous mutation in the GABBR2 gene on chromosome 9q22.
Identifier: DOID:0080291
Synonyms: DEE59; early infantile epileptic encephalopathy 59; EIEE59
Parent terms: is a early infantile epileptic encephalopathy; is a autosomal dominant disease; is a developmental and epileptic encephalopathy
